UTP diphosphatase activity
Homo sapiens, Gene Ontology annotations

Catalysis of the reaction: UTP + H2O = UMP + H+ + diphosphate.

Identifier: GO:0036221
Synonyms: uridine triphosphate pyrophosphohydrolase activity
Parent terms: is a nucleoside triphosphate diphosphatase activity
Aspect: molecular function
Evidence codes: EXP inferred from experiment; IEA electronic annotation

Genes annotated directly (3):
- ASMTL (acetylserotonin O-methyltransferase like): enables, EXP PMID:24210219; IEA
- ENPP1 (ectonucleotide pyrophosphatase/phosphodiesterase 1): enables, EXP PMID:28011303; IEA
- ENPP3 (ectonucleotide pyrophosphatase/phosphodiesterase 3): enables, EXP PMID:29717535; IEA
